GO term: somatotropin secreting cell differentiation
Species: Mus musculus
Database: Gene Ontology annotations
Description: The process in which a relatively unspecialized cell acquires specialized structural and/or functional features of a somatotropin secreting cell. A somatotropin secreting cell is an acidophilic cell of the anterior pituitary that produces growth hormone, somatotropin.
Identifier: GO:0060126
Synonyms: growth hormone secreting cell differentiation; somatotrophin secreting cell differentiation
Parent terms: is a cell differentiation; part of adenohypophysis development
Child terms with annotated genes: somatotropin secreting cell development (2)
Aspect: biological process
Evidence codes: IMP mutant phenotype

Genes annotated directly (3):
- Pou1f1 (POU domain, class 1, transcription factor 1): acts upstream of or within, IMP (occurs in adenohypophysis pars anterior; results in acquisition of features of somatotropin secreting cell) PMID:1334535; IMP (occurs in adenohypophysis pars anterior; results in acquisition of features of somatotropin secreting cell) PMID:6194978
- Prop1 (paired like homeodomain factor 1): acts upstream of or within, IMP (occurs in adenohypophysis pars anterior; results in acquisition of features of somatotropin secreting cell) PMID:6194978
- Wnt4 (WNT family member 4): acts upstream of or within, IMP (occurs in adenohypophysis; results in acquisition of features of somatotropin secreting cell) PMID:18351662

Further genes annotated to more specific terms (1):
- Ghrhr (growth hormone releasing hormone receptor)
